GO term: DNA nucleotidylexotransferase activity
Species: Xenopus laevis
Database: Gene Ontology annotations
Description: Catalysis of the reaction: deoxynucleoside triphosphate + DNA(n) = diphosphate + DNA(n+1); template-independent extension of the 3'-end of a DNA strand by one nucleotide at a time.
Identifier: GO:0003912
Parent terms: is a DNA polymerase activity
Aspect: molecular function
Evidence codes: IEA electronic annotation; ISS sequence or structural similarity

Genes annotated directly (1):
- dntt.L (DNA nucleotidylexotransferase L homeolog): enables, IEA; ISS
